GO term: positive regulation of follicle-stimulating hormone secretion
Species: Canis lupus familiaris
Database: Gene Ontology annotations
Description: Any process that activates or increases the frequency, rate or extent of the regulated release of follicle-stimulating hormone.
Identifier: GO:0046881
Synonyms: positive regulation of follicle stimulating hormone secretion; up regulation of follicle-stimulating hormone secretion; up-regulation of follicle-stimulating hormone secretion; upregulation of follicle-stimulating hormone secretion
Parent terms: is a positive regulation of gonadotropin secretion; is a regulation of follicle-stimulating hormone secretion
Regulates: positively regulates follicle-stimulating hormone secretion
Aspect: biological process
Evidence codes: IEA electronic annotation

Genes annotated directly (1):
- INHBB (inhibin subunit beta B): involved in, IEA
